Gene list: Testosterone
Species: Homo sapiens
Database: Enrichr library IDG Drug Targets 2022
Set type: protein targets of a drug or compound
Resource: https://drugcentral.org/

Genes (11):
- AR (androgen receptor)
- CYP19A1 (cytochrome P450 family 19 subfamily A member 1)
- CYP51A1 (cytochrome P450 family 51 subfamily A member 1)
- NR1I3 (nuclear receptor subfamily 1 group I member 3)
- NR3C1 (nuclear receptor subfamily 3 group C member 1)
- PGR (progesterone receptor)
- SERPINA6 (serpin family A member 6)
- SHBG (sex hormone binding globulin)
- SIGMAR1 (sigma receptor chaperone 1)
- SRD5A1 (steroid 5 alpha-reductase 1)
- SRD5A2 (steroid 5 alpha-reductase 2)
